Set: protein methyltransferase activity (GO:0008276)
Species: Caenorhabditis elegans
Database: WormEnrichr library GO Molecular Function 2018
Set type: genes annotated to a Gene Ontology molecular function

Genes (9):
homt-1, mes-4, mes-6, mtq-2, prmt-1, prmt-5, set-27, mes-2, set-29
